Organism: Homo sapiens
Source: Enrichr library DisGeNET
Set type: genes associated with a disease
Resource: https://www.disgenet.org

Genes (120):
ABL1, ACP1, AKAP12, AKT1, ANXA2, AR, ARHGAP26, ARHGEF7, ASXL1, ATN1, BCL11A, BCR, BRAF, CALR, CBFA2T2, CBL, CBLL2, CCR7, CD34, CD38, CDKN2A, CDKN2B, CREB1, CSF2, CSF2RA,
CXCR4, DNMT3A, EBI3, EPHB2, EZH2, FAM107B, FANCB, FLT3, GATA2, HBG1, HOXA11, IGFBP7, IL18R1, IL1B, IL1R1, IL1RN, IL2RG, IL3, IL3RA, INPP5D, IRF1, IRF2, JAK2, JAK3, KDM1A,
KIT, KLF1, KMT2A, KRAS, LIN28B, MAP2K7, MAPK1, MECOM, MIR15A, MIR223, MIR34B, MLLT11, MRPL28, MTG1, MUL1, MVD, MYH9, NACA, NF1, NRAS, NUP98, NXT1, PAFAH1B1, PDGFRB, PIK3CA,
PIK3CB, PIK3CD, PIK3CG, PIK3R1, PIK3R2, PPP1R12C, PPP1R13B, PRKN, PTEN, PTPN11, PTPN6, RAC2, RAF1, RASA4, REL, RNASE3, RRAS, RRAS2, RUNX1, SEA, SETBP1, SF3B1, SGSM3, SH2B3, SOAT1,
SOS1, SPECC1, SRC, SRSF2, STAT3, STAT5A, STAT5B, SUB1, TEK, TET2, THBD, THPO, THY1, TNF, TP53, TRBV20OR9-2, U2AF1, YWHAE, ZHX2, ZRSR2

Set: Juvenile Myelomonocytic Leukemia
